# galactosemia

Organism: Homo sapiens
Source: Rat Genome Database disease ontology annotations
Evidence codes: EXP inferred from experiment; IAGP association of genotype and phenotype; ISO sequence orthology; ISS sequence or structural similarity

A carbohydrate metabolic disorder that involves a defect in galactose metabolism resulting in toxic levels of galactose 1-phosphate in various tissues.

Genes annotated directly (7):
- DNAJA1 (DnaJ heat shock protein family (Hsp40) member A1): IAGP from ClinVar PMID:28492532
- GALT (galactose-1-phosphate uridylyltransferase): EXP from CTD PMID:22773758; IAGP from ClinVar; IAGP from ClinVar PMID:10070616; 69 more
- CRYAA (crystallin alpha A): ISO PMID:1707863
- DDIT3 (DNA damage inducible transcript 3): ISO PMID:16936110
- AKR1B1 (aldo-keto reductase family 1 member B): ISO PMID:16936110
- GALE (UDP-galactose-4-epimerase): EXP from CTD PMID:25526675
- GALK1 (galactokinase 1): EXP from CTD PMID:7670469

Further genes annotated to more specific terms (2):
- GALM (galactose mutarotase)
- NR3C1 (nuclear receptor subfamily 3 group C member 1)

Identifier: DOID:9870
Synonyms: DEFICIENCY OF UDPGLUCOSE-HEXOSE-1-PHOSPHATE URIDYLYLTRANSFERASE; galactosaemia; galactose intolerance; galactosemias; UDPGlucose Hexose 1 Phosphate Uridylyltransferase Deficiency; UTP Hexose 1 Phosphate Uridylyltransferase Deficiency
Parent terms: is a carbohydrate metabolic disorder; is a Metabolic Brain Diseases, Inborn
Child terms with annotated genes: galactosemia 4 (1); galactose epimerase deficiency (1); classic galactosemia (1); galactokinase deficiency (2)
